Organism: Mus musculus
Source: miEAA, NPInter mature

microRNAs (2):
- mmu-miR-139-5p
- mmu-miR-6240

microRNA set: Dmbt1
